regulation of circadian sleep/wake cycle, sleep
Homo sapiens, Harmonizome dataset GO Biological Process Annotations 2015

Any process that modulates the frequency, rate or extent of sleep; a readily reversible state of reduced awareness and metabolic activity that occurs periodically in many animals. (Gene Ontology, GO_0045187)

Link: http://amigo.geneontology.org/amigo/term/GO:0045187
Set type: biological process

Genes (17):
CHRNB2, NPY2R, CRH, ADA, HCRTR1, IL6, HCRTR2, PER3, ALB, PTGDS, GHRH, UTS2R, UTS2, GHRL, ADORA1, DRD3, DRD2
